Gene list: COPD - Chronic obstructive pulmonary disease_Muscle - Striated (Skeletal) - Diaphragm (MMHCC)_GSE475
Species: Homo sapiens
Database: Harmonizome dataset GEO Signatures of Differentially Expressed Genes for Diseases
Study: GSE475
Link: http://www.ncbi.nlm.nih.gov/geo/query/acc.cgi?acc=GSE475
Set type: disease perturbation
Association: gene-disease associations by differential expression of gene following disease perturbation
Measurement: gene expression by microarray

Increased expression (300):
NPC1L1, GMPPA, CSTF1, HAUS4, KCNMB2, ZEB2, ATP2C2, MFSD11, POMGNT1, TFDP1, CLSTN2, RFC4, RAPGEFL1, RIPK4, SUGP2, ZNF33B, MAGI1, UROS, TM2D1, METTL13, IFNA6, MR1, TRAF1, PEX6, PMS1,
NOL11, PDE6G, SLAMF7, ASL, TTYH1, AGFG2, CHD9, EPM2AIP1, ASPHD1, LY6H, ZNF665, AKAP9, FBXW4, SMARCD2, KLRD1, CIDEC, SUZ12P1, GFUS, SLC2A6, AHCTF1, KIF25-AS1, CASR, C11orf16, FAM3A, CLDN11,
C2CD2L, CHN2, TRIM29, MIOS, EIPR1, EBLN2, EXOSC8, DYNC1I1, SNX4, PELO, DDAH1, TRIM31, PPWD1, ZBTB32, APBB3, TPCN1, SNHG14, NENF, PTGES3L-AARSD1, PPCDC, HMBS, CRLF1, ARHGAP32, NCAPH, LILRB5,
NADK, PURA, EPM2A, SNUPN, ZNF93, CLEC2D, SLC22A8, GPR19, OCLN, CRLF2, SPATA6, HACL2, TIA1, EEF1D, FGF8, DAPK2, LRCH3, KIF21B, NOVA2, HSD17B8, RBM10, APC, KLRK1, SPRYD7, ZNF14,
CHP2, FZD5, PLEKHA6, BUD31, LMAN1L, GSTM5, SUPT7L, SDF2, KYAT1, NSUN7, NFAT5, HBQ1, HTR5A, PPM1A, TUFM, FAAP24, CR2, ALPI, IER3IP1, SLC6A5, PIGG, ALOX15B, SEPHS2, CKB, GRB2,
HDAC4, ZNF133, EIF4ENIF1, KLK13, TBXA2R, ZNF10, FTSJ1, TMEM163, TECPR2, CYB5A, TRIM24, TMEM63A, ZNF268, SIGLEC9, MOG, SLC25A38, EP300, PSD3, FAM149B1, KCNJ5, DDIT3, CRTAC1, DMTF1, STX11, CARD10,
MYH7B, KDELR3, LARS1, CERS6, AIM2, CYB5R2, SNAPC1, PRKN, DNAJC11, REG1CP, UNC119, GUCY1B2, EP400, DNAJC28, SLCO2A1, MASP1, PTEN, PSAT1, CIRSR, MELTF, NTRK1, ZSWIM1, QRSL1, COL11A2, SNAPC3,
HSD17B4, LRTM1, CETN3, GPX4, CCDC90B, DPH2, STAR, BPY2, LTN1, DCHS2, ZNF672, ARAP3, ERI2, NR2C1, CABP2, RTL8C, PCCA, TRBV21-1, PDE6D, MDFIC, ZNF175, TAF9, TANC2, GEMIN6, SASH3,
ACTR3B, PPP1R11, PPP2CB, CLN6, PTENP1, GOT2P1, OR2F2, RABEPK, FGFR4, FLRT1, CHRNB3, NCOA3, UBR7, OLIG2, TMPRSS6, BBS4, VAMP5, RASA4, MTHFR, CUL9, PAK4, PDE8B, ZNF428, SUCLG2, TLN2,
PIBF1, NDUFB2, GYG2, DHX40, BOK, ACOT8, ESF1, FRYL, S100G, RER1, F2RL3, TUBD1, HDAC6, DDHD2, CEP70, ICMT, KLK5, ATXN7, ADAMTS5, ADI1, RGS6, NIPSNAP1, GAP43, CXXC1, NUDT2,
CBX2, DELE1, MYO7B, LSM6, CAB39, PKP3, PEX3, ACE2, ESM1, OLAH, RPS19, GBX2, SRPK3, UBL5, ACAD10, KAT6B, SEC14L5, TRO, ZNF350, DGCR11, PDZRN3, GDF11, ST7L, SLC48A1, BTBD8,
COL13A1, GET1, MAPK8IP2, DGKB, ZNF358, ZNF721, POU2F2, MFN1, HPX, C22orf46P, GOSR2, TRMT9B, CLCNKB, MINDY2, CNOT8, TBC1D22A, HIC2, LINC00339, SLC4A1AP, PSMA2, BCOR, CA6, TTLL5, PLA2G6, PCDHA12

Decreased expression (300):
GDPD5, INTS6, KHDC1, L1CAM, FCER2, SELPLG, APOL6, DRG2, ENTPD2, OXT, ADA, NSDHL, PDE2A, PPP1R7, TSC22D1, DTL, POMT1, HPR, HOXD3, TMEM74B, TSPAN8, IGLV3-19, CCNB2, CASP8, HPGD,
WWC2, PIK3R2, SNRK, LEPROT, BDNF, FN3K, KCTD14, NR2F1, EXTL3, CD40LG, JARID2, TPSD1, BATF, CYP17A1, KLKB1, ICAM2, TEP1, GNB3, SLC35A3, METAP2, ASAH1, CLIP3, CBX4, PLCD1, GPAT2,
GJA4, ZNF440, BHMT, BCL7A, USP7, NANS, PDK1, PRKCSH, C7orf25, NOP14-AS1, APC2, DNAH9, RBBP6, GREB1, CSTF2T, CORO2A, HS2ST1, ZIC4, SOX4, MYCN, PROZ, CPT1A, ENDOU, ERO1B, KLF10,
TBX21, EZH2, BAP1, ARVCF, SELE, CD40, PHF21A, IGLJ3, EMC1, GPR162, NRN1, KCND3, CITED2, CDK6, DHX8, TRIM28, UBE2I, PGRMC1, CHMP1A, ZC3H7A, PIR, PDLIM2, SHH, FGA, CCDC70,
MARCHF8, SNX5, SLC1A3, SLC4A5, GNG11, ASCL3, DDX54, MAG, KCNA3, FCGR2B, SH3GL2, ZC3H14, SLC66A1, LDB2, TENM3, BRF1, FOXD4L1, C6orf120, PDS5B, CSNK1G1, GABPA, CKAP2, OSGIN1, NUFIP1, KSR1,
SH3GLB2, CA3, GATAD2A, GCC2, PLCB4, WDR74, EXOSC2, PAX1, HIC1, MBD6, ZNF3, NRL, ZDHHC18, UVRAG, BPESC1, ATP9B, PFDN6, KDM6B, NRXN1, SUMO2, DESI1, ZNF135, PISD, RAD52, LRRC15,
ACSM2B, PPP1R16B, FN3KRP, HPSE2, BORCS8, PRPSAP2, PKP2, FNBP4, BCL7B, MLEC, TYRP1, RING1, IL6, SMYD2, LIMK1, SIRT7, GRB10, TLN1, SLCO4A1, CPSF6, CDK7, PRKD3, MID1, APOLD1, SMA4,
SREK1IP1, GPR20, BLTP1, POLR1E, RORC, NKAIN1, IGFBP3, NR2F2, KCNG1, ID1, MRM1, IL6R, FCMR, ADH6, IREB2, ZBTB6, ZMYM5, CHMP2B, MZF1, CCL3, PIGA, PAFAH1B3, TXN, CTDSP1, COL4A4,
FKBP1B, CYP2C18, PSAP, URB2, ULK2, CLDN5, CREM, PEG3, APOL2, TRDV3, EXOC7, ITGB1BP1, DEFA5, C1orf159, JPH2, AK4, KLHL36, PCDHA5, SNAI1, NCR1, NEDD9, NCOA6, SLTM, TRIM65, AAMP,
KIAA1217, DIAPH2, CDH8, FOXA2, DHX38, AURKB, DDC, THUMPD1, MAP3K12, FBXO28, SIRPA, EGLN3, KRT36, DPM2, CDKN1C, FGD6, MMP9, CARHSP1, GATA4, GNB1L, SYNJ2, CYCSP44, GPATCH1, VAV2, RBM42,
RTN3, KLF2, RMND5A, MAPKAPK2, RAB3GAP2, ANAPC1, SIN3B, GSDMD, SNX19, PNPLA3, RGPD5, CLCA1, ZNF24, ID2, DTX2P1-UPK3BP1-PMS2P11, CLK3, MUC6, ZFAND5, PLXNB2, HPN, ZNF821, ABHD6, MEIS3P1, RUFY1, PIGR,
SETD6, SLC44A1, PKM, ERCC8, POLR3F, TMEM248, MACF1, PTPN9, PCNA, CROCC, SEM1, AFTPH, ELMO2, TTC36, TBC1D30, NPY1R, PCYT1A, PEX5L, SMC6, NR1H3, ITGA4, IRF1, SPAG5, SLC5A2, NOTCH3
